Organism: Mus musculus
Source: ChIP-Atlas target genes
Method: ChIP-seq peaks within 1 kb of the transcription start site, averaged over public experiments; at most 1,000 genes are listed

Genes ranked by mean peak score (325):
Oasl1 9430015G10Rik Fyco1 Nudt13 Mtrnr2l7 Nedd8 Gmpr2 Lcorl Usp5 Ifrd2 St3gal2 Calcoco1 Usp31 Spink10 Fbxo38 Ddx23 Mmachc Ccdc163 Banp M6pr Lemd2 Tsnaxip1 Ranbp10 Cdca3 Asmt
Crebl2 Nudcd1 Eny2 Phf12 Dync1i2 Ccdc124 Syt3 Zcchc8 Mrps25 Prcc N4bp2l2 Pierce2 Ccpg1 Tmtc3 Cep290 Pafah2 Krr1 Gfus Zcwpw2 Azi2 Timm21 Fbxo15 Wnk1 Zmat5 Uqcr10
Slmap Phb1 Ints9 Hmbox1 Ifrd1 Derl1 Txndc15 Rab29 Prkcsh Odad3 Sharpin Maf1 Atp5po Tor1a Rangap1 Vcpip1 Dux Cdk5rap2 Uqcrh Lrrc41 Zscan22 Slc27a4 Capn15 Rubcn Bcl2l12
Setmar Kcnc3 Pnkd Aamp Tpgs1 Smim30 Htra2 Cxxc1 Zfp37 Tmem115 Kbtbd7 Kat7 Btrc 1110004F10Rik Ggps1 Arid4b Zfp637 Pprc1 Gtpbp2 Sfi1 Fbxo48 Clpb Desi2 Tmem245 Sirt2
Nfkbib Sec61a1 Pa2g4 Rpgrip1l Fto Edem2 Supt5 Rpp30 Gpank1 Csnk2b Smarcal1 Hsph1 Gspt1 Wasf1 Cdc40 Ctu1 Nop14 Grk4 Dgat1 Tmem160 Smpd3 Fem1a Fdps Nus1 Denr
Rbm8a Thrap3 Slx4ip Sec11c Mkks Chmp4b Tfeb Josd2 Iftap Dffa Ttc13 Rdm1 Arv1 Txlna Tarbp2 Rexo2 Farsa Ap2s1 Phf13 Cep350 Cep128 Ca11 Rab1a Dnajc11 Unk
Qtrt2 Ccdc191 Zfyve1 Ppcdc Wdpcp Rcc1l Mdh1 Sdccag8 Cep170 Zfyve19 Dnajc17 Cdk5 Vmn2r4 Ccdc77 Tssc4 Letm1 Ccdc90b Fis1 Ralbp1 Fbxw11 Nanog Eapp Abcc5 Tbc1d17 Akt1s1
Ptprf Vps35l Pemt Ccdc174 Scaf1 Fam185a Ccdc146 Tmem129 Tacc3 Lmtk3 Polk Cert1 Sugp2 Armc6 Ric8b Npas4 Exosc2 Timm13 Mitf Dus3l Ncbp3 Ctdp1 Tmem11 Nutf2 Serpini1
Pdcd10 Pnpla6 Creld2 Alg12 Pank4 Inpp5b Snx27 Zcchc4 Tmem43 Chchd4 Wbp2 Poldip3 Trappc2b Smim13 Ubqln4 Prpf4 Lamtor2 Ctf1 Cdc26 Zfp1 Ubr4 Szrd1 Hacd2 A430005L14Rik Vipas39
Ahsa1 Vrk1 Slc29a2 Tbx6 Gtf2i Abcb8 Bod1 Usp48 Ttc41 Hsp90b1 Tufm Ncln Knstrn Rab3gap2 Crk Zim1 Lrpprc Ddx46 Yy1 Csrnp2 Rpia Rps27rt Rab13 Qrich1 Hbp1
Eml6 Crcp Otud4 Gtf2h4 Cant1 Atl3 Rrm1 Ing3 Cradd Ski Neil1 Alkbh8 Taf6 Cnpy4 Pan2 Ahi1 Mettl26 Sphk2 Rpl18 Rab7 Max Daam1 Invs Erp44 Tbc1d8b
Scrib Eif3d Ciao2a Rnaseh2c Spata31e2 Tle4 Morf4l1 Ift46 Psmb5 Gemin6 Cep97 Aak1 Xkr7 Poc1a Lta4h Gatb Usp40 Tram1 Grcc10 Csnk1d Timm10 Thyn1 Acad8 Sf3b5 Rabac1
Adprs Zfp354a Ptdss2 Vkorc1 Smarca5 Birc5 Abhd2 Fam133b Cic Stk25 Disp2 Itpr1 Smim11 Rab5b Prpsap1 Rtbdn Rbm6 Preb Nrde2 Ezh2 Nos2 Parp2 Snai1 Sirt3 Il4

Factor: Parp1 (poly (ADP-ribose) polymerase family, member 1)
